TRPV5
Homo sapiens, Harmonizome dataset Pathway Commons Protein-Protein Interactions

transient receptor potential cation channel, subfamily V, member 5. This gene is a member of the transient receptor family and the TrpV subfamily. The calcium-selective channel encoded by this gene has 6 transmembrane-spanning domains, multiple potential phosphorylation sites, an N-linked glycosylation site, and 5 ANK repeats. This protein forms homotetramers or heterotetramers and is activated by a low internal calcium level. [provided by RefSeq, Jul 2008] (NCBI Entrez Gene Database, 56302)

Link: http://www.ncbi.nlm.nih.gov/gene/56302
Set type: interacting protein
Association: protein-protein associations from low-throughput or high-throughput protein-protein interaction data
Measurement: association by data aggregation

Genes (103):
ACTA2 ACTG2 ACTN2 ACTN3 AKAP9 ANXA2 CALB1 CALD1 CALM1 CAMK2A CAMK2B CAMK2D CAMK2G CNGA1 CNGB1 CPLX1 DES DLG4 DMD EWSR1 GRIN1 GRIN2A GRIN2B GRIN2C GRIN2D
ITGA1 ITGB5 LMOD1 MYBPC1 MYBPC2 MYBPC3 MYH11 MYH3 MYH6 MYH8 MYL1 MYL12B MYL2 MYL3 MYL4 MYL6 MYL6B MYL9 NEB NEFL NFATC1 NFATC2 NFATC3 PLA2G4A PPFIA1
PPFIA2 PPFIA3 PPFIA4 PPP3CA PPP3CB PPP3R1 PRKCA PRKCB PRKCD PRKCZ PXN PYGB PYGL PYGM RAB3A RASGRF1 RASGRF2 RASGRP1 RASGRP2 RASGRP4 RHO RIMS1 S100A10 SLC17A7 SNAP25
SORBS1 SORBS3 STX1A STXBP1 SYT1 SYT5 TCAP TLN1 TMOD1 TNNC1 TNNC2 TNNI1 TNNI2 TNNI3 TNNT1 TNNT2 TNNT3 TPM1 TPM2 TPM3 TPM4 TSPOAP1 TTN UNC13B USF2
VAMP2 VCL VIM
